GO term: (S)-citramalyl-CoA lyase activity
Species: Macaca mulatta
Database: Gene Ontology annotations
Description: Catalysis of the reaction: (3S)-citramalyl-CoA = acetyl-CoA + pyruvate.
Identifier: GO:0047777
Parent terms: is a oxo-acid-lyase activity
Aspect: molecular function
Evidence codes: IBA biological aspect of ancestor; IEA electronic annotation

Genes annotated directly (1):
- CLYBL (citramalyl-CoA lyase): enables, IEA; IBA
